# MEF2B (myocyte enhancer factor 2B)

Organism: Homo sapiens
Source: ChEA3, ARCHS4 co-expression library
Content: the 300 genes whose expression follows the factor's most closely across public RNA-seq samples

Co-expressed genes (300):
CD22, FCRLA, IGHV4-34, TCF3, CD79A, DTX1, BORCS8-MEF2B, CD79B, IGLV2-23, IGHM, IRAG2, PRAMENP, BLK, RFTN1, ELL3, CD19, RGS13, MS4A1, ALDH5A1, SEL1L3, SERPINA9, MBD2, CSK, RUBCNL, P2RX5,
PAX5, TBC1D1, POU2AF1, KLHL6, ATF5, SYVN1, SPIB, CCDC69, EML6, SH2B2, CARMIL2, PPP6R1, CARD11, SWAP70, MAP4K1, IL4R, RAPGEF1, IGLV2-14, MKNK2, TNFRSF13B, VPREB3, BCL7A, ZNF385B, DOK3, CD37,
DGKD, AICDA, SREBF2, TFEB, ANKRD13A, WDFY4, NUP210, CCDC88C, UBE2J1, TCL1A, SMARCB1, CD38, HMCES, SLC25A47P1, SYK, LCP1, TLR9, ATP2A3, UBALD2, IL21R, TNFRSF17, FNBP1, CD180, MOB3A, CLEC17A,
RBM38, GRK2, CORO1A, POU2F2, CD70, ANKRD36BP2, FBRS, ABCA7, GGA2, PIK3R6, ATXN2L, BTK, TMEM131L, PTK2B, IGLC3, HTR3A, FCER2, TYK2, PRDM15, NAPSB, BRI3BP, PPP1R16B, BCL2, OR13A1, MYBL2,
IGLC2, ST6GAL1, NCF1C, STAT6, SYMPK, FCRLB, EDEM1, PLEKHA2, MYO1G, TCEA1, NFKB2, RAVER1, SF3A2, CCDC88B, HLA-DOB, E2F1, PPP1R12C, WAS, EEF2, MED25, BLNK, CR2, MZB1, GRAP, PKN1,
RPL28, SEMA4A, REPIN1, SH3BP1, NCF1, LIMD2, GRAPL, P2RY8, SF1, PTPN6, RASGRP3, ANGPTL6, CLASRP, LAPTM5, INPP5D, TMEM259, HDAC1, IGLJ1, IZUMO4, POLD4, U2AF2, PSD4, IGLV10-67, FAM107B, EBI3,
SEMA7A, TIFA, SEPTIN9, AFF2, TRABD, TACC3, STAP1, GMIP, DOCK2, MGAT3, SIPA1, RAB35, HLA-DOA, RELB, ALOX5, CRTC2, MYO9B, BMF, CXCR5, RNF187, RASSF6, DAZAP1, HNRNPUL1, DCAF15, QSOX2,
PPP1R9B, RFX5, TMC6, PRRC2A, RPL23AP42, GNB4, LSP1, LRWD1, ANKRD33B, DENND1C, KIFC1, ARHGEF1, WIPF1, ZBTB32, CLECL1, CPSF7, LY75, SASH3, PRKCD, UBTF, SNX29P2, ARHGAP30, RAC2, CYFIP2, GPR160,
SHMT2, TNFRSF8, AKNA, TNFRSF13C, RPS9, INO80E, EHD1, NADK, HLA-DQB1, ABHD3, RHOBTB2, CD72, TRAF4, IFNLR1, UPF1, BACH2, CARM1, SYNGR2, RIC1, SNRNP70, ZNF598, HDAC7, RPL29, IGLVI-56, ANAPC2,
CYTH1, NCF1B, KIAA0040, GRB2, MAP4K2, KCNK12, HNRNPL, ANXA6, HCLS1, CSNK1G2, IGKV2OR2-10, ZNF865, DEF8, ARHGAP45, POM121, NBEAL2, KHNYN, GCSAM, PPAN-P2RY11, RPS11, FAM53B, HDAC10, FCRL2, RASAL1, SEC14L1,
PARP1, ETS1, MFHAS1, JCHAIN, TNIP1, NIBAN3, MTA2, ACAP1, SGPP1, ACADM, ARHGDIA, CIITA, ARHGAP4, LONP1, ZMIZ2, LPXN, OGFR, DUSP22, APBB1IP, ARHGAP17, NDOR1, IKZF1, PIM2, IRF8, ATF4,
REXO1, BCL2L11, PRPF19, IGHV5-78, DNM2, TFDP1, IGLV2-11, FCRL5, RUMY3, MYO1E, KLF13, INCENP, GPR15, KDM4B, NCKAP1L, PSMA8, NCAPD2, ESPNL, CHERP, RPS6, CD40, AP1B1, MCM5, PIK3CD, HVCN1
